GO term: cellular response to oxidative stress
Species: Candida dubliniensis CD36
Database: Gene Ontology annotations
Description: Any process that results in a change in state or activity of a cell (in terms of movement, secretion, enzyme production, gene expression, etc.) as a result of oxidative stress, a state often resulting from exposure to high levels of reactive oxygen species, e.g. superoxide anions, hydrogen peroxide (H2O2), and hydroxyl radicals.
Identifier: GO:0034599
Parent terms: is a response to oxidative stress; is a cellular response to chemical stress
Child terms with annotated genes: cellular response to reactive oxygen species (9)
Aspect: biological process
Evidence codes: IEA electronic annotation

Genes annotated directly: acts upstream of or within, IEA (11):
CD36_31360, CAP1, CD36_51470, AHP2, CD36_19090, YBP1, TRP99, HOG1, TDH3, PTC6, CD36_81040

Further genes annotated to more specific terms (9):
- CAT1 (catalase A)
- CCS1 (copper chaperone)
- CD36_60860 (peroxiredoxin)
- CD36_86140 (peroxiredoxin)
- CD36_86310 (peroxiredoxin)
- GLR1 (glutathione-disulfide reductase)
- SOD3 (Sod3p)
- TRR1 (thioredoxin-disulfide reductase)
- TRX1 (thioredoxin)
